# endopeptidase activator activity

Organism: Bos taurus
Source: Gene Ontology annotations
Aspect: molecular function
Evidence codes: IBA biological aspect of ancestor; IEA electronic annotation; ISS sequence or structural similarity

Binds to and increases the activity of an endopeptidase.

Genes annotated directly (3):
- PSME2 (proteasome activator subunit 2): enables, IBA
- ADRM1 (ADRM1 26S proteasome ubiquitin receptor): enables, ISS
- PSME1 (proteasome activator subunit 1): contributes to, IEA | enables, IBA

Genes annotated directly: enables, IEA (8):
APH1A, APH1B, LGMN, NLRC4, NRDC, PSME3, ROCK2, VSIR

Further genes annotated to more specific terms (3):
TIMM50, NLRP1, PYCARD

Identifier: GO:0061133
Parent terms: is a peptidase activator activity; is a endopeptidase regulator activity
Child terms with annotated genes: cysteine-type endopeptidase activator activity (3)
